Organism: Homo sapiens
Source: Harmonizome dataset TargetScan Predicted Nonconserved microRNA Targets
Set type: microRNA
Association: target gene-microRNA associations predicted using nonconserved miRNA seed sequences
Measurement: association by computational motif search

Genes (410):
UPB1, SCN11A, TMEM39A, GLRA2, ATP13A4, EDDM3A, IARS1, KRABD4, HDIP1, TPBGL, NFE2L3, SEPSECS, SLC23A1, ASB15, DSG4, GAD1, PLSCR1, CETN3, EIF4E, CNIH1, ZNF385B, IRF2BP2, ABCD3, EPRS1, KLRG1,
GPR82, IFT52, PPP2CA, DONSON, METTL14, TNFSF9, NT5DC1, LARP4, TOB1, H2AZ2, WDR72, ZFP69, BCAT1, ANTXR1, ZBED4, CTBP2, ABRAXAS2, AKAIN1, RBM19, OSBPL1A, GTF2H3, PDK3, DNAJC6, MGLL, DDX60L,
LRIT1, ZSCAN30, TRIM5, TAGAP, DPY30, RGS18, FARP1, SPATA2, PBXIP1, SLK, CILK1, ACTR1B, BNC1, NSG1, NDP, SCML2, FMO2, QSER1, LARP1B, EXOSC2, TP53BP2, AQP8, CHML, ZNF557, CSRP3,
ABCB5, USP35, UBE2Q2, SLC6A2, NETO2, MTRNR2L6, COX18, NFATC1, DDX21, LINC02693, TP53RK, SEC14L1, SGK3, CC2D2A, MAP6D1, KMO, SEMA6A, C17orf58, C8orf44-SGK3, ATF7, NFXL1, ARHGAP6, ABCA5, SPATA31F1, BBS1,
TOR1B, STXBP4, PPP1CC, TMEM70, HCN1, NUMB, MS4A10, MYOCD, GATM, NALCN, UNC80, CCDC89, MUC7, SLC7A9, ZNF625, RGS1, IDI1, LRRC7, KLHL2, PSG1, RPN2, WNT16, ZNF607, SPDYE5, ELP1,
MVB12B, SPDYE6, GRB7, RBP1, PHB1, FNDC3B, PPP6C, TSHZ1, CMAS, ARMC10, NDUFS1, BTBD10, SPICE1, SNRPG, CTSC, DTL, CCN2, SYNE2, USO1, PPM1M, NKX3-1, STING1, CYP4F22, UGT3A1, ZC4H2,
CFAP107, CEP126, LOX, TCF24, LANCL1, ZNF37A, LAP3, ACSS1, HSPB8, VBP1, MAP7D3, LPIN2, SNX10, MRPS2, ARMH3, SOSTDC1, LMO4, HERC3, LONRF1, ZC3H7A, PRND, CST9L, NR1I2, CHIC1, WHAMM,
QKI, ENOPH1, THAP3, GOLGA7, RNF13, PNMA8A, TCHH, RPS6KA6, AFF2, CHSY1, ATOH7, IL1B, GRPEL2, ADO, HAS2, TMEM67, ITGA4, WDR26, CSPP1, WFIKKN2, MRGBP, TRIM22, IPPK, COPS4, MCM3AP,
TNIK, CNOT7, PLPP6, ZSCAN12, APC, ARFIP1, AHR, ZDHHC6, YWHAB, CAMLG, CTNNB1, KRTAP2-3, KLHL6, FRG2, PAQR5, FRG2C, TNN, MID1, MATCAP2, TMEM174, ZNF45, NCBP2, ITGA2, DIRAS1, ATP8A2,
LY9, YWHAZ, GPR34, ASB4, THBS1, B3GNT3, TCF12, CIMIP6, GLE1, MSANTD4, CKAP2, BHLHE41, ST8SIA3, EPSTI1, SSBP2, VSIR, FBXO31, KRTAP4-6, NLE1, PHF20L1, COL9A1, KIAA0232, RCBTB2, PEG3, SERINC1,
CDH26, MAP3K21, KLHDC3, ZFP90, ZNF215, MT1X, SLC27A5, GDPD1, DIPK1A, SCN5A, UBA5, UBL3, DPY19L3, MTCL3, CTDSPL2, IFT22, ESR1, ITGA6, VGLL1, TKFC, PRPF38B, IQGAP1, NSD2, ATOH8, GLRA3,
ZNF239, DMD, ESRRB, SLC6A14, PRPS2, SIKE1, KIAA0408, DTNA, PDHX, ACAA2, PITRM1, PRDX2, PLET1, SRSF2, GPN1, BNIP5, TRMT1L, MSL3, CRYBG1, BRMS1, SLAMF6, SLC6A16, ACTN2, CHORDC1, GATC,
MAPK9, HES1, CPN1, ZSCAN29, LAMA4, CARNMT1, EFHC1, MGAT4A, IFT70A, SPHKAP, BCCIP, RASGEF1B, VEPH1, TPD52, ARL13B, EEPD1, LRP2, TMEM154, C1QTNF3, IGSF11, SLC9A5, MAGI2, CHRFAM7A, MXD1, SAT1,
ACSS2, DIDO1, AUTS2, MMD2, LRRFIP2, RAB3GAP1, EGR2, USP30, ATP2C1, MMP19, TRMT10B, OR51E1, SDC2, CHRNA7, TGFBI, SNTB2, EEF2, RNF128, ISCA2, GPR137B, H2BC18, OSGIN2, NUDT12, ALKBH1, PFKFB2,
ZNF559, NKRF, LCLAT1, VPS33B, KDR, DUT, C18orf54, SYNJ2BP, THRAP3, MAGED4B, MARCHF3, COBL, CHCHD4, DNAJC24, ACSL4, ARMC8, ZNF827, PAK3, TFCP2L1, TLR5, GSE1, KRTAP3-2, DELE1, AZI2, NSD3,
BPI, RPS23, MIB1, JADE1, CRTAM, DMBT1, DZIP1, KALRN, METTL16, ZNF33B, KLHL14, YWHAQ, RCAN2, ST6GALNAC3, CLIC5, RSL1D1, TWF1, MAGED4, H2BC21, LCOR, PABIR1, WDR36, C22orf39, RAD23B, ZNF282,
POLK, IL17D, MAP7, NDUFAB1, PKHD1L1, GXYLT1, SRSF10, TBC1D28, TAF4B, UCK1

Gene list: hsa-miR-3200-5p
Link: http://www.targetscan.org/cgi-bin/targetscan/vert_70/targetscan.cgi?mirg=hsa-miR-3200-5p
